box H/ACA snoRNP complex
Saccharomyces cerevisiae S288C, Gene Ontology annotations

A box H/ACA small nucleolar ribonucleoprotein complex located in the nucleolus that catalyzes pseudouridylation of ribosomal RNA residues. The complex is composed of four different core proteins that assemble onto a H/ACA guide RNA scaffold that identifies specific uridines in rRNA for modification during ribosome synthesis.

Identifier: GO:0031429
Synonyms: box H/ACA small nucleolar ribonucleoprotein complex; box H/ACA snoRNP pseudouridylase complex
Parent terms: is a box H/ACA RNP complex; is a nuclear protein-containing complex; is a catalytic complex; part of nucleolus
Aspect: cellular component
Evidence codes: IBA biological aspect of ancestor; IC inferred by curator; IDA direct assay; IEA electronic annotation; IPI physical interaction

Genes annotated directly (34):
- CBF5 (pseudouridine synthase CBF5): part of, IDA PMID:21131909; IPI PMID:22085967; IPI with SNR3 PMID:9472021; IPI with SNR37 PMID:9472021; 6 more
- GAR1 (H/ACA snoRNP pseudouridylase subunit GAR1): part of, IDA PMID:21131909; IPI PMID:22085967; IPI with SNR30 PMID:2898766; IPI with NHP2 PMID:9843512; 1 more
- NHP2 (snoRNA-binding protein NHP2): is active in, IPI with GAR1 PMID:9843512 | part of, IPI with RNAcentral:URS0000604143_559292 PMID:11433018; IDA PMID:21131909; IPI PMID:22085967; IPI with GAR1 PMID:9843512; 2 more
- NOP10 (snoRNP complex protein NOP10): part of, IDA PMID:21131909; IPI PMID:22085967; IPI with GAR1 PMID:9843512; IBA
- PUS7 (pseudouridine synthase PUS7): part of, IDA PMID:21131909
- SNR10 (ncRNA): part of, IPI with GAR1 PMID:15923376; IPI with NHP2 PMID:15923376; IPI with CBF5 PMID:9472021
- SNR11 (ncRNA): part of, IPI with GAR1 PMID:15923376; IPI with NHP2 PMID:15923376; IPI with CBF5 PMID:9472021
- SNR161 (ncRNA): part of, IPI with GAR1 PMID:15923376; IPI with NHP2 PMID:15923376
- SNR189 (ncRNA): part of, IPI with GAR1 PMID:15923376; IPI with NHP2 PMID:15923376
- SNR191 (ncRNA): part of, IPI with GAR1 PMID:12810910; IPI with GAR1 PMID:15923376; IPI with NHP2 PMID:15923376
- SNR3 (ncRNA): part of, IPI with GAR1 PMID:15923376; IPI with NHP2 PMID:15923376; IPI with CBF5 PMID:9472021
- SNR30 (ncRNA): part of, IPI with GAR1 PMID:15923376; IPI with NHP2 PMID:15923376; IPI with GAR1 PMID:2898766; IPI with CBF5 PMID:9472021
- SNR31 (ncRNA): part of, IPI with GAR1 PMID:15923376; IPI with NHP2 PMID:15923376; IPI with CBF5 PMID:9472021
- SNR32 (ncRNA): part of, IPI with GAR1 PMID:15923376; IPI with NHP2 PMID:15923376
- SNR33 (ncRNA): part of, IPI with GAR1 PMID:15923376; IPI with NHP2 PMID:15923376; IPI with CBF5 PMID:9472021
- SNR34 (ncRNA): part of, IPI with GAR1 PMID:15923376; IPI with NHP2 PMID:15923376
- SNR35 (ncRNA): part of, IPI with GAR1 PMID:15923376; IPI with NHP2 PMID:15923376
- SNR36 (ncRNA): part of, IPI with GAR1 PMID:15923376; IPI with NHP2 PMID:15923376
- SNR37 (ncRNA): part of, IPI with GAR1 PMID:15923376; IPI with NHP2 PMID:15923376; IPI with CBF5 PMID:9472021
- SNR42 (ncRNA): part of, IPI with GAR1 PMID:15923376; IPI with NHP2 PMID:15923376; IPI with CBF5 PMID:9472021
- SNR43 (ncRNA): part of, IPI with GAR1 PMID:15923376; IPI with NHP2 PMID:15923376
- SNR44 (ncRNA): part of, IPI with GAR1 PMID:15923376; IPI with NHP2 PMID:15923376
- SNR46 (ncRNA): part of, IPI with GAR1 PMID:15923376; IPI with NHP2 PMID:15923376
- SNR49 (ncRNA): part of, IPI with GAR1 PMID:15923376; IPI with NHP2 PMID:15923376
- SNR5 (ncRNA): part of, IPI with GAR1 PMID:15923376; IPI with NHP2 PMID:15923376
- SNR8 (ncRNA): part of, IPI with GAR1 PMID:15923376; IPI with NHP2 PMID:15923376
- SNR80 (ncRNA): part of, IPI with GAR1 PMID:15923376; IPI with NHP2 PMID:15923376
- SNR81 (ncRNA): part of, IC PMID:15306656
- SNR82 (ncRNA): part of, IPI with GAR1 PMID:15923376; IPI with NHP2 PMID:15923376
- SNR83 (ncRNA): part of, IPI with GAR1 PMID:15923376; IPI with NHP2 PMID:15923376
- SNR84 (ncRNA): part of, IPI with GAR1 PMID:15923376; IPI with NHP2 PMID:15923376
- SNR85 (ncRNA): part of, IPI with GAR1 PMID:15923376; IPI with NHP2 PMID:15923376
- SNR86 (ncRNA): part of, IPI with GAR1 PMID:15923376; IPI with NHP2 PMID:15923376
- SNR9 (ncRNA): part of, IPI with GAR1 PMID:15923376; IPI with NHP2 PMID:15923376
